# PMC9755837-Table 1.xls-Diff Data Cvs WT Down-Unnamed 16

Organism: Homo sapiens
Source: Enrichr library Rummagene signatures
Set type: gene sets mined from supplementary tables of open-access papers
Resource: https://rummagene.com/

Labelled down (764):
AAGAB, AASDHPPT, ABCA1, ABCB4, ABHD10, ABHD17B, ACAD8, ACAD9, ACAT1, ACAT2, ACSF2, ACSM3, ACTR3B, ACVR1B, ADGRD1, ADGRL1, ADGRL2, ADK, AGPAT5, AGT, AGTR1, AGXT2, AHSG, AIMP1, AKAP7,
ALDH4A1, ANAPC7, ANKRD16, ANO10, ANO7, ANP32A, ANP32CP, ANP32E, ANXA6, AP1G1, AP2M1, AP3S1, AP4S1, AQR, ARF1, ARG1, ARHGAP11A, ARL13B, ARL4D, ARL6IP4, ARMC8, ASB4, ASF1A, ASPNAT, ATAD3A,
ATAD3B, ATAD3C, ATF1, ATL2, ATP10D, ATP2A2, ATP5F1E, ATP5F1EP2, ATP5MC3, ATP6V0A2, AURKB, BAG4, BANF1, BBLN, BCAT1, BCCIP, BIRC5, BMI1, BORA, BPHL, BRDT, BRIX1, BTAF1, BTBD1, BUB1,
BZW1, C4BPA, CA2, CA5A, CALM1, CAMK1, CAPN1, CAPRIN1, CARS2, CAT, CBFB, CBS, CCAR1, CCDC138, CCDC183, CCDC184, CCDC47, CCDC51, CCDC71, CCDC86, CCDC88A, CCNG1, CCR6, CCT2, CCT4,
CD276, CD38, CD46, CDC27, CDC45, CDC7, CDCA2, CDCA7, CDH17, CDHR3, CDK17, CDK8, CDKN2C, CDKN3, CDO1, CENPA, CENPE, CENPF, CENPK, CENPL, CEP120, CEP170, CEP20, CEP57, CEP70,
CEP76, CEP85, CERS5, CES2, CHD1, CHD9, CHORDC1, CHRNA5, CHRNB1, CILK1, CKAP5, CKB, CLDN12, CLINT1, CLK3, CMSS1, CNOT11, CNOT2, CNOT4, CNPY3, CNTLN, CNTRL, COA4, COCH, COG3,
COL9A3, COMMD3-BMI1, COPS2, COQ5, COQ8A, CORO2A, CPB2, CPE, CPOX, CREB3L2, CRY2, CRYBG1, CS, CSDE1, CSTF2, CTH, CTHRC1, CTSK, CWF19L1, CYP4F3, CYP51A1, CYRIA, D2HGDH, DCAF7, DDC,
DDX41, DDX50, DEF8, DEK, DENND4B, DEPDC1B, DGCR8, DHX8, DIAPH1, DIPK1B, DLG1, DLGAP5, DLK1, DMD, DNAAF10, DNAJB11, DNAJC13, DNAJC21, DNAL1, DNMBP, DNMT1, DPY19L4, DPYD, DRC8, DTWD1,
DUT, DZIP1, E2F8, ECHDC2, ECHDC3, ECT2, EDARADD, EFNA5, EID1, EIF2AK1, EIF2B3, EIF4EBP2, ELK4, ELOVL6, ELP2, ELP4, EME1, EML4, EML6, ENPP3, EPS15, EPSTI1, ERAL1, ERI2, ERMARD,
ESPL1, ETV1, EXOSC2, EXOSC7, EXOSC9, F5, FAAP20, FADS1, FAM110A, FAM111A, FAM117B, FAM120A, FAM162A, FAM162B, FAM185A, FAM216A, FAM234B, FAM3C, FAM50B, FAM91A1, FANCD2, FASN, FASTKD3, FBXL4, FBXO4,
FCSK, FERMT1, FGFR1, FH, FIP1L1, FKTN, FNDC3A, FOXN4, FPGT, FXN, GABRA4, GALC, GAMT, GAS2, GATM, GCDH, GEMIN5, GFI1B, GFM2, GFRA1, GIPC2, GLO1, GLYR1, GMPS, GNG4,
GNS, GOLGA4, GORAB, GPATCH2, GPC2, GPHN, GPT2, GRHL1, GRTP1, GTF2H3, GTF3C2, GTF3C3, GTSE1, GULP1, H1-0, H1-10, H2AC4, H2AC8, H2BC13, H2BC5, HADH, HAL, HDGFL2, HEY1, HLTF,
HMGA2, HMGN3, HNMT, HNRNPD, HNRNPU, HOXD8, HSD17B2, HSD17B7, HSP90AB1, HSP90AB3P, IDH1, IER3IP1, IFIT1, IFIT1B, IGSF1, IKBIP, ILF2, ILF3, IMMP1L, IMP3, ING1, INSIG1, INTS8, IPO11, IQCE,
ITGA1, ITGA6, ITGB3BP, ITIH2, ITPRID1, KANK4, KAT8, KCTD3, KDM5B, KIAA0586, KIF14, KIF15, KIF20B, KIF23, KIF4A, KIF4B, KLF15, KLHDC10, KNG1, KNL1, KPNA1, L2HGDH, LANCL1, LAPTM4B, LETM1,
LGALS2, LGI3, LGSN, LIG3, LMBR1, LMLN, LOX, LRCH3, LRP11, LRRC26, LRRC28, LRRC61, LRRC8B, LTN1, LYPLA2, LYSMD2, MAD2L2, MAN1A1, MAPK12, MATR3, MBOAT4, MBTD1, MCEE, MCM9, MCMBP,
MDH1, MDN1, MED10, MEI1, MEN1, MET, METRN, MGAT4A, MGMT, MICOS13, MIMS1, MIPOL1, MKI67, MLEC, MMAB, MPC1, MRE11, MRFAP1, MRFAP1L1, MRPL46, MRPL48, MRPS25, MRPS30, MSANTD4, MSH2,
MSMO1, MTA3, MTARC1, MTREX, MTRR, MTUS1, MUC15, MVK, MYCBP2, MYCN, MYG1, MYH10, NAALAD2, NAE1, NAGS, NAP1L4, NASP, NCAPD2, NCAPH, NCAPH2, NCMAP, NDC80, NDRG2, NEIL3, NEK2,
NF1, NHLH2, NID1, NKRF, NLE1, NOL8, NOP16, NPTX2, NR6A1, NRARP, NRF1, NSD2, NT5E, NTF3, NTHL1, NUBPL, NUCB2, NUDT16, NUDT21, NUP210, NUP214, NUP35, NUP43, NUS1, ODF2,
OMA1, OR10AD1, ORMDL3, OSGEPL1, PABPC1, PABPC3, PAQR3, PAX6, PBK, PCOLCE, PCSK9, PCTP, PCYOX1L, PDGFRA, PDK1, PDXDC1, PDXDC2P, PEG10, PELI1, PES1, PFKFB4, PGM1, PGP, PHF10, PHF14,
PHGDH, PI4KB, PIF1, PIK3R1, PIMREG, PIP, PIPOX, PKIA, PLA2G4A, PLA2G7, PLEKHA5, PLK1, PLPP7, PLPPR1, PLTP, PMS2, POLI, POLR1F, POLR2F, POLR3G, POLR3H, POU2AF3, POU2F1, PPA1, PPIG,
PPIL3, PPM1K, PPP1R1C, PPP6C, PPP6R2, PRCP, PRELID2, PRIM1, PRKAR2B, PRKD1, PRKN, PRKX, PRKY, PRLR, PRMT3, PRP4K, PRPF19, PRR15L, PRTG, PSIP1, PSMC2, PSRC1, PTCH2, PTGR3, PTTG1,
PTTG2, PTTG3P, PXK, PXYLP1, PYROXD1, QPCTL, QSER1, QTRT1, RAB11FIP1, RAB23, RABEPK, RABL3, RACGAP1, RAD51AP1, RAPH1, RASEF, RASSF8, RBL1, RBM12, RBM25, RBM41, RBP1, RCC2, RCHY1, RCN2,
RCOR2, RDH10, RDH14, REPS2, RFX7, RFXAP, RILPL2, RND2, RNF149, ROCK1, RPE, RPEL1, RPL6, RPRD1A, RPS6, RRAD, RRS1, RSRP1, RTKN, RTKN2, RTL6, RTN3, RWDD1, S100A9, S1PR1,
SAAL1, SACK1D, SAP30, SARDH, SAT1, SCFD2, SDAD1, SDC2, SEMA6B, SERPINA1, SERPINA7, SERPINC1, SET, SETD6, SETSIP, SFPQ, SFXN1, SFXN2, SH3PXD2A, SH3YL1, SHLD2, SIGMAR1, SIMC1, SIRAL2, SKP2,
SLC13A5, SLC16A10, SLC16A3, SLC19A2, SLC25A15, SLC25A37, SLC25A40, SLC26A2, SLC27A1, SLC27A2, SLC29A1, SLC30A7, SLC35A3, SLC35D4, SLC41A3, SLC4A1AP, SLCO1B1, SLCO1B3, SLCO1B7, SLCO4C1, SLFN12, SLFN12L, SMARCB1, SMARCE1, SMC4,
SMCHD1, SMG1, SMPDL3B, SNAPC5, SNX10, SNX25, SNX5, SOAT1, SPDL1, SPOCK2, SPTY2D1, SPX, SQLE, SREBF1, SRPK1, SRSF2, SRSF6, ST3GAL6, ST6GALNAC3, ST6GALNAC6, ST7, STMN3, STON1, STON1-GTF2A1L, STX2,
STYX, SUCLG1, SUN2, SUPT3H, SYTL1, TAF1D, TAF5, TARDBP, TARS3, TBC1D12, TBC1D31, TBK1, TCAIM, TCEA1, TCEA3, TCEAL8, TCERG1, TCTN3, TDP2, TENM2, TEX10, TFDP1, TFDP3, TG, TGFBR3,
THRB, TIMM21, TIMMDC1, TJP2, TMEM117, TMEM135, TMEM168, TMEM177, TMEM192, TMEM200A, TMEM243, TMEM263, TMEM268, TNFRSF25, TNFSF4, TNIK, TNK2, TOMM70, TOP1MT, TOP2A, TRAK2, TRAPPC8, TRIB3, TRIM14, TRPM6,
TSEN15, TSPAN13, TSPAN5, TTL, TUT4, TXLNG, TYW3, U2SURP, UBAC2, UCHL5, UFM1, UGT2B10, UGT2B11, UGT2B15, UGT2B17, UGT2B28, UGT2B4, UGT2B7, UMAD1, UNC50, UNG, UPF3A, UQCC1, USP10, USP13,
USP48, USP7, UTP15, VAC14, VAMP4, VASH2, VAV3, VPS13B, VPS26A, VPS26B, WDR12, WDR54, WIPF1, WWOX, XBP1, XPO1, XRCC5, XYLT2, YARS1, YIF1B, YKT6, ZBTB10, ZC3H14, ZDHHC3, ZFHX4,
ZHX2, ZNF107, ZNF208, ZNF260, ZNF263, ZNF536, ZNF609, ZNF623, ZNF729, ZNF764, ZNF91, ZNF99, ZWILCH, ZWINT

Study: PMC9755837
